ATP metabolic process
Homo sapiens, Harmonizome dataset GO Biological Process Annotations 2025

The chemical reactions and pathways involving ATP, adenosine triphosphate, a universally important coenzyme and enzyme regulator. (Gene Ontology, GO_0046034)

Link: http://amigo.geneontology.org/amigo/term/GO:0046034
Set type: biological process
Association: gene-biological process associations from curated gene annotations
Measurement: association by literature curation

Genes (63):
NUDT2 MAP4K2 ATP1A2 PGK1 COX11 MYH3 SLC25A13 LDHA PFKFB2 ENO4 MYH6 BAD AK4 GAPDH PARP1 UCP2 PFKL CLPX NUDT5 PRKAG2 CTNS ENPP1 NMNAT1 NT5E ALDOB
FIGNL1 HSPA8 TPI1 HSPA1A GNPDA1 ENPP3 ATP5PO MYH4 MYH7 ATP5F1B ALDOC HKDC1 OLA1 PGAM2 ENO2 MYH8 GAPDHS ATP5F1A PFKM ENO1 TGFB1 ATP1B1 PFKFB1 PGM1 PGK2
PARG ABCC6 ENO3 HSPA1B PGAM4 PKM HOOK3 ATP5F1C HOOK2 LOC112694756 NADK PKLR TAC4
